RNA 3'-end processing
Candida parapsilosis CDC317, Gene Ontology annotations

Any process involved in forming the mature 3' end of an RNA molecule.

Identifier: GO:0031123
Synonyms: RNA 3' end processing
Parent terms: is a RNA processing
Child terms with annotated genes: mitochondrial RNA 3'-end processing (2); mRNA 3'-end processing (5); tRNA 3'-end processing (2); co-transcriptional RNA 3'-end processing, cleavage and polyadenylation pathway (5)
Aspect: biological process
Evidence codes: IEA electronic annotation

Genes annotated directly (1):
- PAP1 (polynucleotide adenylyltransferase): acts upstream of or within, IEA

Further genes annotated to more specific terms (8):
- CPAR2_201220 (cleavage polyadenylation factor subunit)
- CPAR2_209180 (cleavage polyadenylation factor subunit)
- CPAR2_212050 (cleavage polyadenylation factor subunit)
- CPAR2_303370 (Nrd1 complex RNA-binding subunit)
- CPAR2_400010 (tRNA adenylyltransferase)
- ESS1 (peptidylprolyl isomerase)
- RPC11 (DNA-directed RNA polymerase III core subunit)
- SUV3 (ATP-dependent RNA helicase)
